isopentenyl diphosphate biosynthetic process (GO:0009240)
Homo sapiens, miEAA, GO Annotations indirect mature

microRNAs (5):
- hsa-let-7b-5p
- hsa-miR-192-5p
- hsa-miR-193b-3p
- hsa-miR-215-5p
- hsa-miR-26b-5p
